# cone-rod dystrophy 5

Organism: Rattus norvegicus
Source: Rat Genome Database disease ontology annotations
Evidence codes: ISO sequence orthology

A cone-rod dystrophy that has material basis in mutation in the PITPNM3 gene in chromosome region 17p13.2-p13.1.

Genes annotated directly (1):
- Pitpnm3 (PITPNM family member 3): ISO from CTD; ISO from OMIM; ISO from ClinVar PMID:25741868

Identifier: DOID:0111010
Synonyms: CORD5; PITPNM3-related condition
Parent terms: is a cone-rod dystrophy
